Disease: Frontal lobe hypoplasia
Species: Homo sapiens
Database: DisGeNET, all sources
UMLS: C1849172
Class: Finding

Score 0.1 to 0.3 (30):
BRAF, CDK6, DHCR7, PHC1, STIL, TAF13, COPB2, MPDU1, CEP135, FIG4, KIF14, CIT, CEP152, ANKLE2, ARHGEF9, NCAPD3, RTTN, PYCR2, TRAPPC14, VAC14, CDK5RAP2, CPAP, KNL1, MCPH1, CEP63,
MFSD2A, SASS6, ASPM, WDR62, RNU4ATAC
